vacuole
Homo sapiens, Harmonizome dataset COMPARTMENTS Curated Protein Localization Evidence Scores

A closed structure, found only in eukaryotic cells, that is completely surrounded by unit membrane and contains liquid material. Cells contain one or several vacuoles, that may have different functions from each other. Vacuoles have a diverse array of functions. They can act as a storage organelle for nutrients or waste products, as a degradative compartment, as a cost-effective way of increasing cell size, and as a homeostatic regulator controlling both turgor pressure and pH of the cytosol. (Gene Ontology, GO_0005773)

Set type: cellular component
Association: protein-cellular component associations by integrating evidence from manual literature curation
Measurement: association by literature curation

Genes (504):
TPCN2, UVRAG, MCOLN1, CD63, CD68, KCNE2, GABARAPL2, SPNS1, RAB2A, RAB23, STX7, STX3, HLA-DRB3, HLA-DRB1, HLA-DRB4, HLA-DRB5, GNAQ, SLC44A2, IDUA, NAPG, IDS, GABARAPL1, CD74, GBA1, GPLD1,
TMEM63A, BCL10, ARSA, ARSB, HEXA, HEXB, VAMP7, VAMP8, DNASE2, TNFAIP3, SLC11A2, EGF, RDH14, PPT2, SFTPD, ARSG, TMEM9, SLC26A11, C9orf72, NAGA, ZFYVE26, VPS35, GGH, PGAP6, PRCP,
LAMTOR5, LAMTOR4, NAGLU, ATP6V1G1, ARL8A, MANBA, ANPEP, RAB7A, LAMTOR2, VPS39, AZU1, GNB4, GNB1, GNB2, CLN5, CLN3, LAMTOR1, ARL8B, GALC, AP5M1, SPPL2A, SPPL2B, SPHK2, HLA-DPA1, CLCN7,
CLCN6, CLCN5, AP3B1, MPO, STARD3, SPACA3, FASLG, FLOT1, MEAK7, TP53INP1, TP53INP2, GABARAP, TRIP10, ABCA2, TPP1, CP, SNAP23, ZFYVE1, RNF13, PRSS16, HLA-DRA, SRC, DNAJC5, ACP3, RNF152,
GLA, ATP6V1B2, ENPP1, ATP6V1H, HTT, AP5S1, MYL11, MYO7A, NAPSA, WIPI1, ATP6V1D, ATP6V1F, ATP6V1A, NCSTN, ACP2, AHNAK, GNAI1, RRAGD, RRAGA, RRAGC, RRAGB, MAP1LC3A, MAP1LC3B, GUSB, ANXA11,
GNAI3, TMEM97, VPS41, VPS4B, ATP13A2, CTBS, LIPA, RILP, RMC1, ACP5, CYB561A3, AGA, ATP11A, LITAF, NSF, MARCHF1, MARCHF3, TMEM175, MARCHF9, MARCHF8, ATG14, SQSTM1, SCARB2, FNBP1, PI4K2A,
NEU4, NEU1, SLC30A2, HLA-DPB1, DRAM1, DRAM2, AP3D1, TLR3, SLC15A3, SCARB1, VPS18, VPS11, PCYOX1, ADA, CD1D, CD1E, CD1B, ENPEP, FUCA1, RAB9A, IFITM3, DEPDC5, CD164, HYAL3, HYAL2,
HYAL1, UNC13D, RPTOR, RAB14, GAA, ATG9A, STXBP2, ATP11C, M6PR, SPG11, CXCR4, CXCR2, AP3M1, DNAJC13, WDR48, WDR41, ITM2C, RAB27A, GM2A, IFI30, TCIRG1, MFSD12, HPS4, OCA2, VPS16,
TMEM106B, ABCB9, ATP6V0A2, HGSNAT, SLC35F6, ATP6V0A4, LDLR, GNA11, TYR, CALCRL, WDR11, FYCO1, STX17, DPP4, ULK1, DAPK2, SLC12A4, SLC29A3, CTSC, COL6A1, GALNS, GDAP2, CTSD, HLA-DQA1, CHIT1,
CTSF, HLA-DOB, HLA-DOA, LRP2, CTSZ, TPCN1, CTSS, CTSB, P2RX4, VTI1B, STARD3NL, ATP6V1E1, TMBIM1, TECPR1, HPSE, RAB29, UBA52, RAB5C, CTSH, CTSK, HCK, CTSL, CTSO, CTSA, GNS,
STK11IP, SLC36A1, MAN2B1, SIDT2, HLA-DQB1, RNASET2, HLA-DQB3, KCNE1, LNPEP, GLMP, TMEM165, SLC17A5, TMEM192, MIOS, TBC1D25, MFSD8, VPS33A, ATP6V0B, ATP6V1C1, ATP6V1C2, SGSH, SLC66A1, PLD1, ATP6V0D1, ATP6V0D2,
HLA-DMA, VPS33B, ASAH1, LAMP1, LAMP2, LAMP3, ATP6V0C, NPC1, TMEM59, PCSK9, CTNS, GPR143, PPT1, MTOR, ABCC10, ECE1, OPTN, ATG5, CYLC1, VASN, GLB1, PDGFRB, SMPD1, SLC2A8, ANKFY1,
ACR, CTSV, HLA-DMB, LGMN, USP6, BGN, ADRB2, PIK3CD, VMA21, PRELP, TXNDC5, DAGLB, AP1B1, PIK3CG, ANKRD27, GPC1, GPC2, TOM1L1, NPC2, GPC5, OSBPL7, BLOC1S1, TIAL1, DEFA1B, GPC6,
DCN, VCAN, HLA-DQB2, OSBPL1A, AP2M1, LAPTM5, GPC3, OSTM1, NCAN, GPC4, VMP1, MAP1LC3C, AP1S1, STS, CRHBP, TCN2, CSPG4, OMD, LMBRD1, CPQ, ANXA6, UNC93B1, ATG16L1, PRF1, LUM,
FMOD, STX4, SRGN, KERA, AP1S2, CUBN, PSAP, CSPG5, CBLIF, AGRN, ACAN, ARRB1, MLC1, CD34, AP1S3, SDC1, SDC2, SDC4, PLA2G15, AP1G1, RAMP3, RAMP2, GC, WDFY3, ANXA2,
TRIM23, BCAN, SLC15A4, USP4, TLR9, AP1M1, USP5, LRRK2, HLA-DQA2, PLEKHF1, NCF1C, S100A13, NCF2, NCF1, NCF4, DEFA1, RAB12, DEFA3, DAB2, TLR7, AP1M2, HSPG2, ADAM8, SNCA, TBC1D14,
MYO6, KCNQ1, TMEM79, OGN, CHID1, SDC3, VAMP4, TLR8, HPS1, PNPLA7, DPP7, CCZ1, SLC48A1, TSPAN1, DNASE2B, IGF2R, HAP1, NAAA, SLC7A14, PIP4P1, ELAPOR1, RNASE2, ANK3, ABCA5, AKR1B10,
PLBD1, PLBD2, ZNRF2, GPR137B, ZNRF1, PRDX6, SNX16, PIP4P2, MMD, NBR1, PLA2G4E, PLA2G4F, TM9SF1, SIAE, PSEN2, PSEN1, SLC49A4, DOC2A, TMEM74, VMA22, TMEM138, MARCHF2, ATP6AP1, SLC22A17, ATP6V1B1,
FUCA2, SORT1, RUBCN, PEBP4, SLC11A1, CCZ1B, LRBA, GIMAP5, ARSD, IL4I1, KIT, EVA1A, RPN2, AQP2, PLA2G3, ADORA3, ATP6V0A1, GOT1, LAT, SYT7, RASGRP1, LYN, RNF19B, CPLX2, NPPA,
EPDR1, SFTPB, FGFR3, CAT, YWHAZ, DLD, PAX2, STX8, PON2, ATG9B, BTK, PSAPL1, MTMR2, SLC3A1, RAB24, CIT, MAN2B2, VAC14, LAT2, VPS36, ATP6V1G2, ATP6V1G3, CST3, HRG, ASS1,
SRPX, TTC3, SBF2, GJA1
